Gene list: PMC7256023 F5
Species: Homo sapiens
Database: Enrichr library PFOCR Pathways 2023
Study: PMC7256023
Set type: genes read from a pathway figure of a published paper
Resource: https://pfocr.wikipathways.org/

Genes (9):
- ACLY (ATP citrate lyase)
- CHKA (choline kinase alpha)
- FASN (fatty acid synthase)
- MMP7 (matrix metallopeptidase 7)
- SMS (spermine synthase)
- SMS-PS
- SNAI1 (snail family transcriptional repressor 1)
- TBR1 (T-box brain transcription factor 1)
- ZEB1 (zinc finger E-box binding homeobox 1)
